Organism: Homo sapiens
Source: Harmonizome dataset DisGeNET Gene-Disease Associations
Set type: disease
Association: gene-disease associations curated from genetic association studies
Measurement: genetic association by data aggregation from genome-wide association and other genetic association studies

Genes (38):
AGT, AGTR2, ANGPT1, APOE, ASAH2, ATF3, ATXN2, C9orf72, CBS, COASY, CSF2, CSF3, CST3, EPHX2, GABPA, HDAC9, IFNG, IGF1, IRF1, KCNJ13, KDR, KL, LAMC2, MTHFR, MTOR,
MYLK, NFE2L2, NOTCH3, NUBP1, PARP1, REN, S100B, SNCA, TGFB1, TLR4, TM7SF2, TNF, TP63

Gene list: Vascular Cognitive Impairment
Link: https://www.disgenet.org/browser/0/1/0/C3805043
